Organism: Mus musculus
Source: Gene Ontology annotations
Aspect: cellular component
Evidence codes: IDA direct assay; IEA electronic annotation; ISO sequence orthology

Genes annotated directly (2):
- Ripor2 (RHO family interacting cell polarization regulator 2): located in, ISO; IEA
- Ush2a (usherin): located in, IDA PMID:16301217; IEA

Genes annotated directly: located in, IEA (6):
Adgrv1, Clrn2, Mcoln3, Myo1c, Pkhd1l1, Vezt

GO term: stereocilium membrane
The portion of the plasma membrane surrounding a stereocilium.
Identifier: GO:0060171
Parent terms: is a neuron projection membrane; part of stereocilium
